lipoate synthase activity
Danio rerio, Gene Ontology annotations

Catalysis of the reaction: [[Fe-S] cluster scaffold protein carrying a second [4Fe-4S]2+ cluster] + N(6)-octanoyl-L-lysyl-[protein] + 2 oxidized [2Fe-2S]-[ferredoxin] + 2 S-adenosyl-L-methionine + 4 H+ = [[Fe-S] cluster scaffold protein] + N(6)-[(R)-dihydrolipoyl]-L-lysyl-[protein] + 4 Fe3+ + 2 hydrogen sulfide + 2 5'-deoxyadenosine + 2 L-methionine + 2 reduced [2Fe-2S]-[ferredoxin].

Identifier: GO:0016992
Synonyms: lipoic acid synthase
Parent terms: is a sulfurtransferase activity
Aspect: molecular function
Evidence codes: IBA biological aspect of ancestor; IEA electronic annotation

Genes annotated directly (1):
- lias (lipoic acid synthetase): enables, IEA; IBA
